# autoimmune interstitial lung disease-arthritis syndrome

Organism: Homo sapiens
Source: GenCC gene-disease validity submissions

Genes (1):
- COPA (coat protein complex I subunit alpha): strong (autosomal dominant, Labcorp Genetics (formerly Invitae)) PMID:25894502 PMID:27048656; supportive (autosomal dominant, Orphanet) PMID:25894502

Identifier: MONDO:0014629
